beta-Ketothiolase Deficiency
Homo sapiens, SMPDB, Enrichment Map gene sets

Identifier: SMP0000173

Genes (28):
ABAT, ACAA2, ACAD8, ACADM, ACADS, ACADSB, ACAT1, ALDH2, ALDH6A1, AOX1, AUH, BCAT1, BCKDHA, BCKDHB, DBT, DLD, ECHS1, HIBADH, HIBCH, HMGCL, HMGCS2, HSD17B10, IVD, MCCC1, MCCC2,
OXCT1, PCCA, PCCB
